Organism: Canis lupus familiaris
Source: miRDB v6.0
Method: targets predicted by MirTarget, scored from 50 to 100; a score above 80 is most likely real

Predicted targets, score 80 to 90 (307):
A1CF, ABCA8, ABCC3, ABHD17B, ABLIM1, ACADL, ACSL4, ADAM23, ADAM28, ADGRL1, ADGRL3, AHI1, ALCAM, ALDH1A1, ALDH1A3, ANGEL2, ANKIB1, ANKRD2, ANO3, AP5B1, APOOL, ARHGEF38, ARID5B, ARMC1, ARRDC3,
ATF6, ATP1B1, ATP2B2, ATP2B4, ATP6V1B2, ATXN10, BAG4, BARHL2, BCAP29, BCAT1, BCDIN3D, BCL2, BLOC1S5, BLTP3A, BRF2, BTBD3, C13H8orf76, C1H18orf54, C7H1orf53, CALCR, CAPRIN1, CARF, CBLIF, CBX6, CCDC175,
CCNT2, CDH12, CDH7, CDK4, CDK8, CHRM5, CLDN8, CNOT4, CNOT6L, COL11A1, COL19A1, CORO2A, CRLS1, CRYZ, CSF2RA, CSRNP2, CTXN2, CUL3, DCUN1D3, DDHD1, DDX18, DDX6, DERL1, DMD, DNAJC5B,
DNM1L, DPH2, DSG1, DUSP10, DZIP1, EEA1, EFCAB14, EFR3A, EIF4EBP2, ELF2, ELMOD1, ENOSF1, ENOX1, ENPP1, EPHA6, ERGIC1, ESCO2, EXOC5, FAAP24, FAM169A, FAM227A, FAM8A1, FBH1, FBN1, FBXO7,
FBXW11, FGD6, FILIP1, FLI1, FNIP2, FOXF1, FOXN2, FOXN3, FRMD4B, GJB2, GLIS3, GMEB2, GNAT2, GNG10, GNG12, GNG7, GPR161, GPR37L1, GRPEL2, GTF2I, GYPA, HARBI1, HIPK3, HORMAD1, HPS3,
HSD17B13, HSPA14, HTR1F, HYCC1, IGSF23, IGSF6, IL6ST, ILDR1, INO80D, ITFG1, ITGA1, JAKMIP2, JKAMP, JMY, JPH1, KCND2, KCNH7, KCTD8, KIAA0319, KIF11, KLHL31, LBH, LIMS1, LINGO2, LIPG,
LNPEP, LNX1, LOC100688446, LOC100688626, LOC102155917, LOC102156002, LOC102156193, LOC489516, LOC608550, LRGUK, LRRK2, LVRN, MAFG, MAP3K21, MAPK8, MCMDC2, MED31, MEF2C, MGAT4C, MIDEAS, MOSMO, MROH8, MRPL53, MTHFSD, MTMR10,
MTMR6, MTMR9, MTRR, MX2, MXD4, MXI1, NAA35, NAP1L5, NBEAL1, NCAM2, NEK7, NINL, NPEPPS, NSD3, NT5C2, NTRK2, NUFIP1, OTUD6B, OTUD7B, OTX1, PDCL, PDE4D, PDZD8, PHF6, PHF8,
PIGX, PIWIL2, PLCB4, PLCXD3, PLPP3, PMEPA1, POGLUT1, POLH, PPIL3, PRIM2, PRKN, PTMA, QSER1, RAD21, RALGPS2, RARB, RASEF, RASGEF1C, RBSN, RGS9BP, RHCE, RHOU, RNASEL, RNF166, RPN1,
RTKN2, RUFY3, SASS6, SBNO1, SCAF11, SEC24B, SEMA3C, SEPTIN2, SEPTIN8, SIMC1, SINHCAF, SIPA1L1, SLC16A6, SLC25A13, SLC26A7, SLC39A8, SLC40A1, SLC46A3, SLC66A3, SLC6A6, SLC9A4, SOCS2, SOWAHA, SPECC1, SPRY2,
SPRY4, SRGAP3, ST3GAL6, TAF2, TAF8, TCF12, TENT4B, TFAM, THNSL1, TIA1, TM9SF3, TMED5, TMEM131, TMEM169, TMEM170B, TMEM245, TMEM47, TMEM68, TMTC3, TMTC4, TMX3, TPMT, TPP2, TPT1, TRAM1,
TRAM1L1, TRPM3, TSR2, TTBK2, TULP4, TUT7, UBE2L3, UBE2R2, UBE4A, UBFD1, UBL3, UBQLN2, USP32, USP33, USP37, VAPA, VDAC2, VGLL4, VRK3, VSTM2A, WDR7, WDR89, WWC1, XPO4, YAE1,
YPEL3, ZBTB8A, ZFHX3, ZNF34, ZNF451, ZNF644, ZNF827

Predicted targets, score 90 to 100 (426):
ABL2, AKAP17B, CDH2, KLHL28, MED6, LMLN, TGS1, FH, RERE, LAS1L, BBX, KPNB1, KCTD1, HSPA9, LOC479185, RPGRIP1, CDK2, MIOS, RBBP9, ZNF641, CRISPLD1, FAM114A1, NFAT5, NIPAL1, NARS1,
HOXC6, CDC5L, CAMTA1, CYYR1, RBMS1, ZNF772, TMOD2, TAOK3, THAP1, CCSER2, MRTFA, SLC35E2, PURA, HYCC2, THSD7A, HNRNPA2B1, PDK1, ANKRD6, LOC476356, INTS4, CACNA1C, PAPOLB, LRRC8C, KCNH5, WWTR1,
MACIR, LRRTM3, CADM2, LHX9, VPS37A, RRM2B, VPS13B, RREB1, LRRC4, ONECUT2, NCOA2, CSDE1, MTX3, SNX3, CREBRF, SLC16A12, KCNT2, CHL1, ZNF462, GSK3B, NCAM1, VCP, GABRB1, LRRTM1, G3BP1,
SLC10A4, INHBA, BTG2, EXTL2, TFAP2D, SCARB1, GLUL, KRT26, CSNK1E, PTCHD4, SGK2, KCNS2, FAM133A, REV3L, MTHFD2, ATRNL1, PHKB, CCNT1, RAB27B, DDX3X, WIPF2, ACER2, TDRD6, METTL9, ZNF550,
DNAJB14, LAMP2, LOC611724, HECTD2, C31H21orf91, KIF2A, FLRT2, RAB33B, RAB11FIP2, NRXN1, BASP1, CDK14, NTM, SIAH3, LOC607149, ATP2B1, GATA3, SARAF, RIMBP2, MTSS1, EMX2, HOXA7, BRINP2, SNTB1, ANGPT4,
NIBAN1, UNC5D, PIK3IP1, CTH, IGF2BP2, TMTC1, LRP1B, EIF3J, CNNM1, AP4S1, TEAD1, FAR2, MCFD2, VGLL3, RNASE12, COMMD8, CHIC1, AGGF1, P2RY13, TOPORS, PRKAA2, ZNF74, ST3GAL5, FAXC, NOL4,
MARCHF6, PIKFYVE, FAF2, SCN1A, ACTN4, TOB2, C34H3orf70, PPP2CB, ARPP21, HPGDS, ZMYND11, ITGB8, WNK1, GPR180, MCOLN3, ARHGEF33, SECISBP2L, CLIC5, PAK3, PIK3R1, PHF13, CRIM1, NFIA, TOMM34, TBC1D8B,
RASGRP3, SPAG9, ZNF800, SLC16A14, KMT5B, ALDH2, NRXN2, RBFOX2, B3GNT5, STC1, GMEB1, CDC14B, SMOC2, LRRC8A, LRRC39, CFAP43, CYP2C18, NLGN1, TMEM106B, ADO, HMCN1, XPO7, PKP4, ITPR2, EIF2S2,
PRSS23, SLC24A2, CDC50A, PPAT, TOX, FBXW7, POU2F2, TRIM66, CCNYL1, SPTSSB, LOC608075, ABRA, DYNC1I2, ACSL1, SYT16, ZNF385D, SULT1E1, ARMC8, LOC102153942, ZMYND8, RBM41, MAP1LC3B, DESI2, THRB, ATRX,
DCAF1, SMPD3, ETV1, LRRC71, CAMK1D, LOC106559928, KLHL23, ZNF503, STEAP2, PLD5, PARP11, CYCS, YBX2, LOC610164, PDZD7, MSANTD2, SEZ6L, ATP6V1A, ABTB3, CTNND1, TTC33, NOD2, COL6A1, SRSF10, TNRC6C,
U2SURP, MRPL16, C12H6orf89, REST, ACTN1, PIK3CA, CXADR, COL2A1, PROX1, SEMA6D, PRKD3, FSD1L, PRLR, LPCAT1, SLC5A7, CEP20, U2AF1, COL23A1, ERRFI1, CTNNAL1, TAB3, CCDC125, SSR2, ENPP6, STARD3,
SGCB, NCOR1, PRDM1, TRPS1, MCU, TP53BP2, RICTOR, ELAVL4, ASPRV1, KLF12, MAB21L1, STMN2, CSNK1G3, IRX2, DAAM1, MTF1, MAP3K2, HLCS, RIPOR2, PLXDC2, UBIAD1, SPOP, SSPN, ZNF281, MAGI3,
TCF20, TAOK1, RFX7, TLNRD1, MLXIPL, PGRMC2, HOOK1, IFFO2, KITLG, RPS6KA6, RAB23, DOC2A, FZD3, UBE2Q1, CUL2, ITPRID2, PRKG1, ASF1A, CREG2, CBLL1, FADS1, ADPGK, TFEC, GPAM, E2F3,
EIF4B, LOC481033, JADE1, SENP5, BOC, SYTL2, PAX9, FNDC9, RBFOX1, MED14, ASB4, PSD3, B4GALT6, LRRC4C, RFT1, RMI1, OSBPL11, RBM26, RNF144B, TPD52L3, FGFR1, MID1, AR, ELOVL6, KCNB1,
ITGBL1, RNF6, DDI1, TCHP, CKAP2L, PRICKLE1, DCLK1, SLU7, NFIC, FCHSD2, KATNAL1, NDUFA1, KLF6, SPTLC2, ULK2, ENTPD1, NRP2, ZBTB5, MTX2, HSD17B11, CYLD, MAPK10, C11H5orf24, OSBPL6, LRP12,
RASAL2, KPNA5, ATOSB, ATP6V0A2, DUSP6, ZBTB2, MYBL1, LIN54, PSMD11, DCP1A, ZDHHC14, H2BC7, HNRNPA0, PRRX1, NKTR, TBL1XR1, LOC490151, MTA1, PTPRD, CEP170, ATXN1, ZNF277, TRIM23, F2R, SLITRK4,
XPO1, COPS2, SYT10, RPP30, ADAMTS5, NEDD4, FGF10, REPS2, IGF2R, PCMTD1, TENT5A, ADHFE1, ARIH1, MED11, PABPC1, FOXA2, GRM5, SMAD5, TMEM181, PTPRB, MYCT1, VEGFA, ANOS1, NAV1, ARHGAP6,
CDC42EP3

Transcript models since retired from RefSeq, score 80 or more (1428):
XM_003431442, XM_003431530, XM_003431554, XM_003431836, XM_003431951, XM_003432745, XM_003433287, XM_003433902, XM_003433916, XM_003434067, XM_003434068, XM_003434315, XM_003434969, XM_003434970, XM_003435066, XM_003435479, XM_003435551, XM_003435552, XM_003639154, XM_003639290, XM_003639379, XM_003639652, XM_003639968, XM_003640088, XM_003640173,
XM_003640308, XM_005615269, XM_005615270, XM_005615385, XM_005615387, XM_005615388, XM_005615440, XM_005615501, XM_005615513, XM_005615545, XM_005615636, XM_005615663, XM_005615667, XM_005615822, XM_005615862, XM_005615864, XM_005615866, XM_005615868, XM_005615872, XM_005615922, XM_005615923, XM_005615928, XM_005615987, XM_005615988, XM_005616247,
XM_005616406, XM_005616773, XM_005616784, XM_005616785, XM_005616786, XM_005616787, XM_005616788, XM_005616789, XM_005616790, XM_005616792, XM_005617078, XM_005617079, XM_005617080, XM_005617081, XM_005617082, XM_005617202, XM_005617207, XM_005617273, XM_005617274, XM_005617325, XM_005617469, XM_005617482, XM_005617571, XM_005617898, XM_005618070,
XM_005618108, XM_005618124, XM_005618186, XM_005618187, XM_005618188, XM_005618190, XM_005618278, XM_005618591, XM_005618605, XM_005618606, XM_005618607, XM_005618608, XM_005618609, XM_005618610, XM_005618655, XM_005618657, XM_005618773, XM_005618875, XM_005619004, XM_005619069, XM_005619070, XM_005619071, XM_005619205, XM_005619206, XM_005619215,
XM_005619226, XM_005619378, XM_005619379, XM_005619424, XM_005619425, XM_005619491, XM_005619492, XM_005619493, XM_005619494, XM_005619495, XM_005619496, XM_005619497, XM_005619498, XM_005619500, XM_005619502, XM_005619503, XM_005619549, XM_005619566, XM_005620305, XM_005620623, XM_005620624, XM_005620625, XM_005620626, XM_005620629, XM_005620630,
XM_005620631, XM_005620632, XM_005620658, XM_005620659, XM_005620758, XM_005620759, XM_005620767, XM_005620768, XM_005620970, XM_005620973, XM_005621399, XM_005621401, XM_005621402, XM_005621403, XM_005621404, XM_005621412, XM_005621454, XM_005621511, XM_005621512, XM_005621852, XM_005621853, XM_005621881, XM_005621883, XM_005621886, XM_005621887,
XM_005621889, XM_005621942, XM_005621945, XM_005621948, XM_005621952, XM_005621987, XM_005621988, XM_005621990, XM_005622209, XM_005622216, XM_005622217, XM_005622275, XM_005622360, XM_005622377, XM_005622378, XM_005622390, XM_005622391, XM_005622392, XM_005622393, XM_005622394, XM_005622396, XM_005622446, XM_005622447, XM_005622448, XM_005622602,
XM_005622650, XM_005622916, XM_005622971, XM_005623360, XM_005623479, XM_005623489, XM_005623595, XM_005623597, XM_005623598, XM_005623599, XM_005623601, XM_005623602, XM_005623604, XM_005623605, XM_005623606, XM_005623718, XM_005623733, XM_005623737, XM_005623743, XM_005623887, XM_005623918, XM_005623922, XM_005624535, XM_005624991, XM_005625236,
XM_005625264, XM_005625380, XM_005625443, XM_005625532, XM_005625606, XM_005625607, XM_005625608, XM_005625653, XM_005625914, XM_005625915, XM_005625916, XM_005626094, XM_005626103, XM_005626139, XM_005626356, XM_005626452, XM_005626454, XM_005626455, XM_005626456, XM_005626457, XM_005626458, XM_005626459, XM_005626569, XM_005626602, XM_005626651,
XM_005626654, XM_005626667, XM_005626700, XM_005626758, XM_005626866, XM_005627034, XM_005627035, XM_005627037, XM_005627039, XM_005627081, XM_005627201, XM_005627204, XM_005627205, XM_005627282, XM_005627283, XM_005627347, XM_005627538, XM_005627633, XM_005627673, XM_005627674, XM_005627943, XM_005628121, XM_005628123, XM_005628191, XM_005628192,
XM_005628242, XM_005628243, XM_005628244, XM_005628297, XM_005628388, XM_005628493, XM_005628495, XM_005628505, XM_005628506, XM_005628562, XM_005628575, XM_005628606, XM_005628749, XM_005628750, XM_005628752, XM_005628756, XM_005628813, XM_005628814, XM_005628815, XM_005628817, XM_005628820, XM_005628821, XM_005628822, XM_005628844, XM_005628897,
XM_005628898, XM_005628899, XM_005628994, XM_005628995, XM_005629006, XM_005629110, XM_005629111, XM_005629112, XM_005629113, XM_005629115, XM_005629116, XM_005629117, XM_005629202, XM_005629210, XM_005629223, XM_005629271, XM_005629272, XM_005629273, XM_005629339, XM_005629384, XM_005629393, XM_005629427, XM_005629436, XM_005629583, XM_005629619,
XM_005629632, XM_005629634, XM_005629850, XM_005629851, XM_005629852, XM_005629853, XM_005629855, XM_005629925, XM_005629926, XM_005629935, XM_005629988, XM_005629989, XM_005630012, XM_005630214, XM_005630305, XM_005630329, XM_005630339, XM_005630351, XM_005630949, XM_005630992, XM_005630993, XM_005631053, XM_005631099, XM_005631100, XM_005631101,
XM_005631139, XM_005631457, XM_005631464, XM_005631520, XM_005631521, XM_005631522, XM_005631523, XM_005631524, XM_005631525, XM_005631526, XM_005631527, XM_005631528, XM_005631530, XM_005631531, XM_005631532, XM_005631533, XM_005631534, XM_005631651, XM_005631742, XM_005631782, XM_005631784, XM_005631785, XM_005631787, XM_005631807, XM_005631964,
XM_005631991, XM_005632030, XM_005632149, XM_005632151, XM_005632159, XM_005632162, XM_005632163, XM_005632216, XM_005632267, XM_005632268, XM_005632294, XM_005632693, XM_005632952, XM_005633015, XM_005633017, XM_005633018, XM_005633222, XM_005633267, XM_005633297, XM_005633298, XM_005633299, XM_005633317, XM_005633362, XM_005633380, XM_005633412,
XM_005633672, XM_005633682, XM_005633820, XM_005633832, XM_005633833, XM_005633834, XM_005633835, XM_005633836, XM_005633847, XM_005633919, XM_005633924, XM_005633958, XM_005634019, XM_005634153, XM_005634154, XM_005634155, XM_005634213, XM_005634214, XM_005634301, XM_005634332, XM_005634333, XM_005634334, XM_005634491, XM_005634649, XM_005634691,
XM_005634692, XM_005634712, XM_005634944, XM_005635081, XM_005635181, XM_005635182, XM_005635210, XM_005635211, XM_005635488, XM_005635599, XM_005635600, XM_005635783, XM_005635784, XM_005636099, XM_005636102, XM_005636103, XM_005636104, XM_005636469, XM_005636665, XM_005636674, XM_005636750, XM_005636762, XM_005636806, XM_005636819, XM_005636951,
XM_005637005, XM_005637010, XM_005637186, XM_005637263, XM_005637313, XM_005637314, XM_005637315, XM_005637316, XM_005637319, XM_005637356, XM_005637519, XM_005637524, XM_005637724, XM_005637726, XM_005637750, XM_005637877, XM_005637933, XM_005637961, XM_005637963, XM_005638006, XM_005638007, XM_005638026, XM_005638058, XM_005638069, XM_005638070,
XM_005638071, XM_005638127, XM_005638142, XM_005638143, XM_005638144, XM_005638154, XM_005638156, XM_005638159, XM_005638189, XM_005638318, XM_005638382, XM_005638449, XM_005638450, XM_005638451, XM_005638474, XM_005638745, XM_005638767, XM_005638773, XM_005638775, XM_005638902, XM_005639233, XM_005639235, XM_005639312, XM_005639377, XM_005639380,
XM_005639510, XM_005639513, XM_005639514, XM_005639605, XM_005639668, XM_005639680, XM_005639718, XM_005639759, XM_005639910, XM_005639911, XM_005639928, XM_005639941, XM_005639955, XM_005639956, XM_005640013, XM_005640018, XM_005640066, XM_005640074, XM_005640081, XM_005640086, XM_005640088, XM_005640158, XM_005640185, XM_005640199, XM_005640234,
XM_005640238, XM_005640239, XM_005640259, XM_005640314, XM_005640348, XM_005640370, XM_005640371, XM_005640384, XM_005640387, XM_005640388, XM_005640411, XM_005640478, XM_005640572, XM_005640594, XM_005640596, XM_005640597, XM_005640718, XM_005641029, XM_005641030, XM_005641032, XM_005641037, XM_005641038, XM_005641053, XM_005641055, XM_005641056,
XM_005641057, XM_005641092, XM_005641102, XM_005641160, XM_005641191, XM_005641252, XM_005641381, XM_005641515, XM_005641516, XM_005641551, XM_005641552, XM_005641856, XM_005641857, XM_005641892, XM_005642000, XM_005642175, XM_014106244, XM_014106275, XM_014106282, XM_014106336, XM_014106337, XM_014106367, XM_014106368, XM_014106369, XM_014106375,
XM_014106376, XM_014106389, XM_014106390, XM_014106394, XM_014106396, XM_014106401, XM_014106405, XM_014106470, XM_014106476, XM_014106494, XM_014106497, XM_014106499, XM_014106503, XM_014106504, XM_014106537, XM_014106538, XM_014106594, XM_014106604, XM_014106608, XM_014106609, XM_014106610, XM_014106611, XM_014106638, XM_014106720, XM_014106742,
XM_014106756, XM_014106766, XM_014106773, XM_014106774, XM_014106775, XM_014106784, XM_014106875, XM_014106967, XM_014106968, XM_014106969, XM_014106970, XM_014106971, XM_014106972, XM_014106973, XM_014106974, XM_014106975, XM_014106976, XM_014106977, XM_014106978, XM_014106979, XM_014106981, XM_014106982, XM_014106983, XM_014106984, XM_014106985,
XM_014107070, XM_014107071, XM_014107082, XM_014107083, XM_014107084, XM_014107085, XM_014107086, XM_014107087, XM_014107088, XM_014107089, XM_014107090, XM_014107091, XM_014107092, XM_014107093, XM_014107132, XM_014107133, XM_014107134, XM_014107253, XM_014107254, XM_014107348, XM_014107396, XM_014107399, XM_014107400, XM_014107403, XM_014107454,
XM_014107467, XM_014107517, XM_014107537, XM_014107538, XM_014107539, XM_014107540, XM_014107574, XM_014107575, XM_014107581, XM_014107585, XM_014107586, XM_014107672, XM_014107673, XM_014107674, XM_014107705, XM_014107860, XM_014108009, XM_014108067, XM_014108244, XM_014108292, XM_014108297, XM_014108298, XM_014108301, XM_014108325, XM_014108326,
XM_014108327, XM_014108328, XM_014108329, XM_014108330, XM_014108331, XM_014108332, XM_014108333, XM_014108334, XM_014108335, XM_014108339, XM_014108340, XM_014108342, XM_014108345, XM_014108429, XM_014108430, XM_014108432, XM_014108433, XM_014108454, XM_014108455, XM_014108542, XM_014108543, XM_014108544, XM_014108545, XM_014108546, XM_014108547,
XM_014108635, XM_014108662, XM_014108711, XM_014108789, XM_014108808, XM_014108810, XM_014108811, XM_014108812, XM_014108813, XM_014108814, XM_014108815, XM_014108816, XM_014108817, XM_014108818, XM_014108819, XM_014108820, XM_014108821, XM_014108858, XM_014108861, XM_014108862, XM_014108894, XM_014108899, XM_014108951, XM_014108966, XM_014108968,
XM_014108984, XM_014109028, XM_014109036, XM_014109037, XM_014109038, XM_014109097, XM_014109166, XM_014109221, XM_014109223, XM_014109224, XM_014109225, XM_014109282, XM_014109309, XM_014109310, XM_014109311, XM_014109312, XM_014109360, XM_014109378, XM_014109429, XM_014109430, XM_014109432, XM_014109472, XM_014109540, XM_014109555, XM_014109556,
XM_014109575, XM_014109576, XM_014109582, XM_014109703, XM_014109725, XM_014109727, XM_014109760, XM_014109780, XM_014109782, XM_014109783, XM_014109798, XM_014109889, XM_014109891, XM_014109992, XM_014110006, XM_014110007, XM_014110070, XM_014110093, XM_014110113, XM_014110114, XM_014110115, XM_014110116, XM_014110117, XM_014110119, XM_014110133,
XM_014110134, XM_014110156, XM_014110173, XM_014110174, XM_014110175, XM_014110176, XM_014110177, XM_014110178, XM_014110179, XM_014110180, XM_014110181, XM_014110182, XM_014110183, XM_014110184, XM_014110185, XM_014110188, XM_014110189, XM_014110190, XM_014110231, XM_014110262, XM_014110264, XM_014110380, XM_014110382, XM_014110383, XM_014110384,
XM_014110385, XM_014110449, XM_014110452, XM_014110479, XM_014110563, XM_014110564, XM_014110566, XM_014110567, XM_014110582, XM_014110585, XM_014110586, XM_014110592, XM_014110593, XM_014110594, XM_014110596, XM_014110597, XM_014110598, XM_014110631, XM_014110667, XM_014110668, XM_014110713, XM_014110716, XM_014110717, XM_014110718, XM_014110719,
XM_014110761, XM_014110762, XM_014110764, XM_014110785, XM_014110787, XM_014110788, XM_014110803, XM_014110804, XM_014110805, XM_014110806, XM_014110807, XM_014110808, XM_014110809, XM_014110813, XM_014110817, XM_014110821, XM_014110822, XM_014110858, XM_014110894, XM_014110895, XM_014110896, XM_014110897, XM_014110904, XM_014110909, XM_014110910,
XM_014110912, XM_014110995, XM_014110996, XM_014110997, XM_014110998, XM_014110999, XM_014111000, XM_014111001, XM_014111002, XM_014111007, XM_014111008, XM_014111020, XM_014111039, XM_014111041, XM_014111060, XM_014111065, XM_014111070, XM_014111116, XM_014111205, XM_014111342, XM_014111343, XM_014111344, XM_014111346, XM_014111347, XM_014111349,
XM_014111471, XM_014111489, XM_014111521, XM_014111522, XM_014111523, XM_014111524, XM_014111525, XM_014111526, XM_014111527, XM_014111528, XM_014111561, XM_014111618, XM_014111629, XM_014111633, XM_014111660, XM_014111661, XM_014111662, XM_014111663, XM_014111664, XM_014111668, XM_014111669, XM_014111670, XM_014111671, XM_014111672, XM_014111703,
XM_014111720, XM_014111721, XM_014111722, XM_014111742, XM_014111743, XM_014111744, XM_014111745, XM_014111761, XM_014111762, XM_014111763, XM_014111764, XM_014111837, XM_014111839, XM_014111917, XM_014111953, XM_014111995, XM_014112194, XM_014112224, XM_014112264, XM_014112265, XM_014112276, XM_014112295, XM_014112333, XM_014112385, XM_014112386,
XM_014112387, XM_014112388, XM_014112389, XM_014112390, XM_014112391, XM_014112392, XM_014112393, XM_014112633, XM_014112634, XM_014112716, XM_014112851, XM_014112912, XM_014112932, XM_014112933, XM_014112934, XM_014112966, XM_014113009, XM_014113010, XM_014113011, XM_014113012, XM_014113124, XM_014113126, XM_014113128, XM_014113152, XM_014113156,
XM_014113157, XM_014113158, XM_014113165, XM_014113185, XM_014113186, XM_014113242, XM_014113275, XM_014113277, XM_014113282, XM_014113332, XM_014113333, XM_014113436, XM_014113452, XM_014113453, XM_014113506, XM_014113510, XM_014113513, XM_014113623, XM_014113627, XM_014113731, XM_014113732, XM_014113733, XM_014113734, XM_014113735, XM_014113736,
XM_014113758, XM_014113785, XM_014113821, XM_014113823, XM_014113824, XM_014113827, XM_014113828, XM_014113856, XM_014113857, XM_014113891, XM_014113893, XM_014113895, XM_014113910, XM_014113911, XM_014113925, XM_014113989, XM_014113990, XM_014114043, XM_014114044, XM_014114045, XM_014114046, XM_014114047, XM_014114417, XM_014114535, XM_014114536,
XM_014114552, XM_014114553, XM_014114554, XM_014114697, XM_014114800, XM_014114803, XM_014114845, XM_014114847, XM_014114852, XM_014114958, XM_014114959, XM_014115029, XM_014115091, XM_014115114, XM_014115115, XM_014115116, XM_014115117, XM_014115135, XM_014115167, XM_014115231, XM_014115232, XM_014115237, XM_014115238, XM_014115239, XM_014115243,
XM_014115244, XM_014115274, XM_014115449, XM_014115490, XM_014115574, XM_014115575, XM_014115698, XM_014115701, XM_014115740, XM_014115741, XM_014115742, XM_014115743, XM_014115744, XM_014115745, XM_014115746, XM_014115882, XM_014115939, XM_014115955, XM_014115956, XM_014115961, XM_014116002, XM_014116020, XM_014116029, XM_014116112, XM_014116119,
XM_014116133, XM_014116140, XM_014116182, XM_014116183, XM_014116184, XM_014116226, XM_014116237, XM_014116432, XM_014116436, XM_014116596, XM_014116597, XM_014116602, XM_014116658, XM_014116660, XM_014116661, XM_014116663, XM_014116664, XM_014116677, XM_014116678, XM_014116679, XM_014116680, XM_014116847, XM_014116864, XM_014116869, XM_014117116,
XM_014117117, XM_014117127, XM_014117196, XM_014117213, XM_014117221, XM_014117281, XM_014117330, XM_014117333, XM_014117335, XM_014117336, XM_014117356, XM_014117358, XM_014117359, XM_014117363, XM_014117374, XM_014117375, XM_014117376, XM_014117377, XM_014117378, XM_014117379, XM_014117388, XM_014117399, XM_014117496, XM_014117522, XM_014117523,
XM_014117524, XM_014117525, XM_014117602, XM_014117606, XM_014117607, XM_014117608, XM_014117609, XM_014117610, XM_014117679, XM_014117680, XM_014117713, XM_014117740, XM_014117752, XM_014117753, XM_014117754, XM_014117755, XM_014117756, XM_014117757, XM_014117779, XM_014117780, XM_014117781, XM_014117782, XM_014117783, XM_014117784, XM_014117799,
XM_014117800, XM_014117801, XM_014117802, XM_014117803, XM_014117804, XM_014117805, XM_014117806, XM_014117898, XM_014117902, XM_014117903, XM_014117904, XM_014117905, XM_014117906, XM_014117907, XM_014117908, XM_014117910, XM_014117911, XM_014117912, XM_014117922, XM_014117923, XM_014117973, XM_014117990, XM_014118027, XM_014118028, XM_014118095,
XM_014118102, XM_014118103, XM_014118104, XM_014118118, XM_014118119, XM_014118122, XM_014118144, XM_014118145, XM_014118146, XM_014118147, XM_014118148, XM_014118149, XM_014118151, XM_014118169, XM_014118217, XM_014118218, XM_014118255, XM_014118259, XM_014118383, XM_014118402, XM_014118433, XM_014118471, XM_014118506, XM_014118507, XM_014118510,
XM_014118591, XM_014118592, XM_014118596, XM_014118665, XM_014118759, XM_014118760, XM_014118763, XM_014118794, XM_014118795, XM_014118796, XM_014118802, XM_014118806, XM_014118822, XM_014118836, XM_014118843, XM_014118897, XM_014118936, XM_014118946, XM_014119017, XM_014119018, XM_014119019, XM_014119097, XM_014119098, XM_014119117, XM_014119153,
XM_014119221, XM_014119262, XM_014119274, XM_014119287, XM_014119290, XM_014119293, XM_014119425, XM_014119426, XM_014119521, XM_014119555, XM_014119583, XM_014119584, XM_014119616, XM_014119617, XM_014119693, XM_014119694, XM_014119695, XM_014119721, XM_014119724, XM_014119725, XM_014119796, XM_014119934, XM_014119938, XM_014119990, XM_014120003,
XM_014120004, XM_014120005, XM_014120006, XM_014120028, XM_014120031, XM_014120088, XM_014120136, XM_014120156, XM_014120231, XM_014120280, XM_014120281, XM_014120400, XM_014120429, XM_014120496, XM_014120549, XM_014120756, XM_014120778, XM_014120795, XM_014120800, XM_014120827, XM_014120860, XM_014120861, XM_014120867, XM_014120868, XM_014120869,
XM_014120909, XM_014120934, XM_014120953, XM_014120954, XM_014120955, XM_014120956, XM_014121140, XM_014121147, XM_014121148, XM_014121149, XM_014121158, XM_014121159, XM_014121237, XM_014121238, XM_014121239, XM_014121240, XM_014121241, XM_014121242, XM_014121243, XM_014121308, XM_014121374, XM_014121377, XM_014121401, XM_014121402, XM_014121403,
XM_014121404, XM_014121405, XM_014121436, XM_014121437, XM_014121440, XM_014121441, XM_014121492, XM_014121516, XM_014121521, XM_014121604, XM_014121668, XM_014121671, XM_014121672, XM_014121673, XM_014121674, XM_014121675, XM_014121679, XM_014121983, XM_014122004, XM_014122005, XM_014122125, XM_014122127, XM_014122353, XM_014122355, XM_014122357,
XM_014122435, XM_014122436, XM_014122486, XM_014122570, XM_014122580, XM_014122581, XM_014122586, XM_014122587, XM_014122601, XM_014122602, XM_014122603, XM_014122604, XM_014122644, XM_014122645, XM_014122646, XM_014122647, XM_014122648, XM_014122649, XM_014122650, XM_014122651, XM_014122652, XM_014122654, XM_014122656, XM_014122664, XM_014122728,
XM_014122746, XM_014122747, XM_014122781, XM_014122784, XM_532048, XM_532127, XM_532130, XM_532184, XM_532231, XM_532613, XM_533013, XM_533232, XM_533391, XM_533499, XM_533705, XM_534280, XM_534321, XM_534537, XM_534592, XM_534811, XM_534828, XM_535028, XM_535270, XM_535463, XM_535503,
XM_535590, XM_535673, XM_535698, XM_535797, XM_535888, XM_536048, XM_536248, XM_536371, XM_536397, XM_536508, XM_536872, XM_537186, XM_537217, XM_537262, XM_537432, XM_537472, XM_537589, XM_538413, XM_538484, XM_538509, XM_539041, XM_539128, XM_539151, XM_540396, XM_540881,
XM_540977, XM_541303, XM_541580, XM_543825, XM_544134, XM_544163, XM_544664, XM_544702, XM_545115, XM_545156, XM_545302, XM_545359, XM_545369, XM_545481, XM_545633, XM_545643, XM_546261, XM_546342, XM_546814, XM_547086, XM_547272, XM_547289, XM_547295, XM_547306, XM_547425,
XM_547479, XM_548020, XM_548882, XM_549173, XM_549280, XM_549364, XM_843419, XM_843445, XM_843488, XM_844427, XM_844487, XM_844587, XM_844670, XM_844832, XM_844926, XM_845041, XM_845248, XM_845295, XM_845370, XM_846336, XM_846431, XM_846459, XM_846901, XM_846983, XM_847252,
XM_847417, XM_847692, XM_848066, XM_848200, XM_848443, XM_848855, XM_848986, XM_849125, XM_849522, XM_849744, XM_849877, XM_850141, XM_850778, XM_850887, XM_852283, XM_852361, XM_853830, XM_855759, XM_856020, XM_856052, XM_856322, XM_857873, XM_858020, XM_858168, XM_859534,
XM_861041, XM_863127, XM_863433

microRNA: cfa-miR-8843
